Therapeutic Target Database, literature-reported target

Drugs by highest clinical status
Investigative: UNC1215 (agonist)

Function: Putative Polycomb group (PcG) protein. PcG proteins maintain the transcriptionally repressive state of genes, probably via a modification of chromatin, rendering it heritably changed in its expressibility. Required for normal maturation of myeloid progenitor cells (By similarity).
Synonyms: MBT1; MBT-1; Lethal(3)malignant brain tumor-like protein 3; L(3)mbt-like protein 3; KIAA1798; H-l(3)mbt-like protein 3
Gene: L3MBTL3
Target: Lethal(3)malignant brain tumor-like 3 (L3MBTL3)
